Gene list: FAM134A
Species: Homo sapiens
Database: Harmonizome dataset Pathway Commons Protein-Protein Interactions
Description: family with sequence similarity 134, member A.  (NCBI Entrez Gene Database, 79137)
Link: http://www.ncbi.nlm.nih.gov/gene/79137
Set type: interacting protein
Association: protein-protein associations from low-throughput or high-throughput protein-protein interaction data
Measurement: association by data aggregation

Genes (9):
- KPLCE (KPRP N-terminal and LCE C-terminal like protein)
- MAP1LC3B (microtubule associated protein 1 light chain 3 beta)
- SPRR2B (small proline rich protein 2B)
- NRF1 (nuclear respiratory factor 1)
- SPRR2E (small proline rich protein 2E)
- CHD3 (chromodomain helicase DNA binding protein 3)
- SPRR2A (small proline rich protein 2A)
- BLMH (bleomycin hydrolase)
- CEP126 (centrosomal protein 126)
